Organism: Saccharomyces cerevisiae
Source: YeastEnrichr library GO Biological Process 2018
Set type: genes annotated to a Gene Ontology biological process

Genes (43):
ATG1, ATG10, ATG11, ATG12, ATG13, ATG14, ATG15, ATG16, ATG17, ATG18, ATG2, ATG21, ATG23, ATG29, ATG3, ATG31, ATG39, ATG4, ATG5, ATG7, ATG8, ATG9, CDC48, HES1, HSV2,
KES1, NVJ1, OSH2, OSH3, OSH6, OSH7, SHP1, SNX4, SWH1, TRS85, VAC8, VAM3, VAM6, VAM7, VPS30, VPS33, VPS41, YPT7

Gene set: autophagy of nucleus (GO:0044804)
